Organism: Drosophila melanogaster
Source: FlyBase phenotype annotations (phenotypic class, or the anatomical structure affected)

Genes whose perturbation gives this phenotype (24):
- hop (hopscotch): hop<25>
- asl (asterless): asl<mecD> (P-stage) PMID:27185836
- Poc1 (Proteome of centrioles 1): Poc1<W87X> (adult stage, male) PMID:28094036
- ana3 (anastral spindle 3): ana3<SH0558> PMID:19948479
- βTub60D::βTub85D: βTub60D::βTub85D<star> PMID:7705629
- Cp110 (Centriolar coiled coil protein 110kDa): Cp110<Δ> PMID:24297749
- orb2 (orb2): orb2<ΔQ> PMID:23209437; orb2<36> PMID:23209437
- btv (beethoven): btv<1> PMID:37808471
- betaTub85D (beta-Tubulin at 85D): βTub85D<432> PMID:8330671; βTub85D<432> PMID:7705629; βTub85D<397> PMID:8330671; 5 more
- Cby (Chibby): Cby<c.121delC> (spermatogenesis) PMID:33370260; Cby<1> PMID:22508513
- betaTub60D (beta-Tubulin at 60D): βTub60D<βTub85D.PH> PMID:2118141
- Cep89 (Centrosomal protein 89kDa): Cep89<26-6> (adult stage) PMID:36669498
- Mks1 (Meckel syndrome, type 1): Mks1<Δ1> (adult stage, male) PMID:27577095
- cnn (centrosomin): cnn<mfs1> PMID:9548723
- sbr (small bristles): sbr<17>
- Rb97D (Ribonuclear protein at 97D): Rb97D<2> PMID:8939821
- DZIP1 (DZIP1): DZIP1<1> (adult stage) PMID:31821146; DZIP1<1> (spermatogenesis) PMID:31821146
- Fam92 (Fam92): Fam92<1> (spermatogenesis) PMID:31821146; Fam92<c.4-789Del> (spermatogenesis) PMID:33370260; Fam92<1> (adult stage) PMID:31821146
- Rcd4 (Reduction in Cnn dots 4): Rcd4<1> (absent) PMID:32543652
- Hyls1 (Hyls1 centriolar and ciliogenesis associated): Hyls1<56> PMID:32509774
- ms(1)10A (male sterile (1) 10A): ms(1)10A<2>
- Dic61B (Dynein intermediate chain at 61B): Dic61B<ms21> PMID:22145020
- twy (twitchy): twy<57-2> (adult stage) PMID:36669498
- Cep290 (Centrosomal protein 290kDa): Cep290<0153-G4> (spermatogenesis) PMID:31821146; Cep290<1> (spermatogenesis) PMID:33370260; Cep290<ΔC> (absent, adult stage) PMID:33370260; 1 more

Phenotype: axoneme
